# SAFB (scaffold attachment factor B) (part 2 of 3)

Organism: Homo sapiens
Source: GTRD 20.06
Method: at least one ChIP-seq meta-cluster of the factor in the promoter, -1000 to +100 bp from the transcription start site

Bound genes, continued:
PPIL2, AC142472.1, CCDC136, DDX19B, UBE2L6, AL033528.2, C1QTNF8, ZRANB3, USP7, GPBP1, BIRC6, ENSG00000228144, TMPPE, CENPS-CORT, CTBP1, SLC38A12, H2BC17, TMEM205, DPP7, SPTLC1, SLC25A5-AS1, AL357078.1, SCARB2, FBXL17, IST1,
LINC02633, POU2F2, SRP14-DT, PDXDC1, CORO1B, MLEC, MXI1, GCSH, ENSG00000267905, WEE1, ATP2B1, POLR2L, TBC1D8, PRELID2, TSLIG1, KDF1, BTG3, CHORDC1, LINC00921, ENSG00000283563, ENSG00000280571, DDX11-AS1, RPH3AL, RPL18, HSP90AB1,
RNF220, SPRED1, AC009309.1, IGFLR1, USPL1, TMEM231, RPL26L1-AS1, RFK, ZNF774, MTMR9LP, RNF103, GNMT, STK11, CFL1, ADGRE2, ZNF460, KIF18B, CEBPB-AS1, AGBL3, NFRKB, FBXO41, EHMT2, SHARPIN, NUF2, CCNG1,
UCHL3, VPS13A-AS1, LYRM4, LNC-LBCS, TMEM179B, ENSG00000272980, CCDC127, STON2, SF3B2, LINC02614, CUL1, CBFA2T2, CPNE2, TMEM120A, AC005332.1, NUDT4, TLCD1, CTDSP1, SLC35D4, EXOSC8, PSMG3, CYB561, RNF138, ZRSR2, AC120498.9,
AL118522.1, MIR4674, ABHD17C, SDCBP, BX323046.1, MSH6, MDN1, SCRN2, ZAP70, NDUFAF5, TFB1M, RPL6, DENND4B, AFF4, ENSG00000273217, NUP93-DT, YTHDF1, NPAT, ZNF785, NSMCE2, ENSG00000278334, INO80B-WBP1, F8, LMNA, ALKBH6,
ARID4B, CEP55, CENPU, RAB4A, OGDHL, SMIM12, ENSG00000245694, USP33, KCTD14, TWF2, RILPL1, TMEM216, ENSG00000220804, Z98752.4, ENSG00000230337, AC009720.1, TCF4, USP2, KLHL21, PDCD2, CPT2, CDKL5, ALDH1A3-AS1, MLH1, IFFO2,
FCHSD1, MCOLN1, IL17D, MPV17L, CES2, SACK1H, WDR38, PRORSD1P, PLEKHH3, NDUFS6, MYCBP2, SLK, FASTK, SREK1, ZSWIM4, REV3L, TM7SF2, ENSG00000242073, CRLS1, ENSG00000251298, CLN5, ZDHHC24, CROCCP3, GOLGA8B, PFDN4,
RWDD2A, SIDT2, PCLAF, CDT1, CBX6, YEATS4, AL139384.2, VWA7, GARNL3, CTIF, AL023881.1, AF067845.5, SLC66A2, ENSG00000144785, ZNF620, LINC01689, AL449266.1, PIM1, TIMM13, ENSG00000227540, CLTC, C4orf36, LOC124900217, ARPC2, QKI,
SNAP47, ENSG00000228624, MHENCR, PRPH, TBX1, ATP4A, KCP, MMUT, TRMU, CACYBP, LRFN2, BRK1, NXT1, COQ10A, HM13, LOC100419928, RAB5A, CDK18, CPNE5, SLC38A6, ENSG00000231856, AC064801.1, TEAD3, AC022613.2, MKNK2,
URB1, AL034548.1, ZNF250, FXR2, ENSG00000250159, RRP7BP, KCNK5, SNX1, NALT1, AC126175.2, GZMM, WDR82, ENSG00000231770, VPS13B-DT, GPR137, C15orf61, URB2, PGBD5, TTPAL, ZC3H6, HMGA1, MIR3663, ZBTB35, ZNF558, TRIM16L,
ZNF252P, RNF149, FADS3, MIR574, SLC9D1, KCNQ4, ZC3H14, NDUFB2, NAT16, ZNF692-DT, RPS27L, MOCS2-DT, HMGB1, SNHG21, ECHDC1, ATP6V0A2, SLC27A2, ROBO3, CREBZF, SLC9B1, AP003068.3, MPP3, SNHG12, LOC105369167, MSLN,
RNASEH1, OGT, CELF1, COG8, VEGFA, ADSS1, FIBP, CCDC88B, ENSG00000266933, TCTA, ENSG00000249249, RAB11FIP1, MYCL, TPST2, FKRP, SLC36A4, RAPGEF1, AC004825.2, EDEM1, ZNF813, ABCA2, MRPL30, ERCC5, LATS1, ASNS,
ELK4, ZNF384, B4GALT4, TALDO1, ELP2, SCO1, RIOK3, MRPL16, CYC1, FBXO36, ASF1A, FAM228B, RNA5SP401, MIR648, SQLE-DT, KIF13A, ZNF512, ANKRD50, SPSB1, GNPTG, BARD1, NSFL1C, AF129075.2, L3MBTL4, KIAA1191,
COQ4, DALRD3, PLCH2, FUS, COG3, PRKAR1B-AS1, MOCOS, ZNF321P, CDCA8, TSPAN3, GMCL1, DMXL2, DCUN1D2, SERHL, FGF5, P3H3, MRPL12, VRK2, ENSG00000275468, YBEY, DCAF4, ENSG00000227702, ARFGEF2, MPC2, AC027682.6,
ATP5PF, LAMP1, ENSG00000282870, XPO6, CWC25, AC092468.1, PICSAR, AAK1, PRR5, ENSG00000111850, LTBP3, TMEM181, ACAT1, TADA1, EPB41L4B, THOC3, PSMB10, GNG5, BNIP3, RGL2, IBA57, SAMD8, NCBP1, FAM124B, PLEKHA8,
RABGEF1, PLA2G4E-AS1, PIK3AP1, PLOD1, RELL1, LRRC42, TENT4B, TMEM74B, LEF1, ASB6, IPMK, NYAP1, KCNQ2, ZNF781, SNORD104, G3BP2, NFE2L2, C21orf58, SDF2L1, ENSG00000264714, SAR1A, ENSG00000232480, DHODH, ATP8B3, VGLL4,
DKFZP434A062, SLC30A5, DTX1, ZNF232, YTHDF3, SPESP1, ASAH1, ZC3H12A, KLHL42, ECE1, ENSG00000260537, ENSG00000280331, ENSG00000223509, SHFL, RSF1, AL360181.1, HOOK2, PEAK1, FAM66B, TTL, SEC61A1, NAMPT, TARBP2, GPC5, AC087239.1,
IL18R1, ATP7A, BMP1, FRAT2, ADCYAP1, CYP46A1, TECPR1, RNF170, ARIH1, ERBIN, SLC38A9, AP003419.2, NIM1K, ENSG00000271855, SEC11A, CHMP7, ETNK2, CCDC137, ENSG00000226355, OXSM, APBB1, EZH2, AFF4-DT, TRAPPC2, OXSR1,
MTERF3, RFX3, FNIP1, MUTYH, TEX9, RIC8A, SEC24B-AS1, NDUFAF8, FZD9, AC051619.8, AC103952.1, ENSG00000225205, ETS2, DDX1, LOC105371789, TP53TG5, DDR1, RPL37A, NKTR, ST6GAL1, ARAP1, OST4, CDC16, IL10RB, ZSCAN12,
MTRES1, TENT5C-DT, RELL2, CDPF1, TIMELESS, CNOT4, PDXP, BMP6, HBP1, PRPF8, ENSG00000278217, SAMD14, DEGS1, PTP4A2, RNF14, SQLE, TMEM222, OAS3, AC100778.3, PRR12, CYP4F22, DRAM1, PXT1, ENSG00000256594, SLC40A1,
CDKN1B, LRRC8C-DT, ENSG00000229107, LINC01770, KCNC4-DT, SRRM2-AS1, AC011461.1, MAP3K4, MAPK1IP1L, ZNF280D, LOC124901355, ENSG00000230030, DDX19A, POFUT1, PKD1, GLB1L, SKP1, HYAL3, AC016773.1, ENSG00000236269, LOC100420864, DENND4C, GLB1, RAP1A, BAIAP3,
PTGER3, TESC, TMED3, FASTKD4, POLR1G, DIAPH1, ARHGEF11, TUBB3, GPR158, PTGDS, ACOT7, NUP62, USP31, BAG1, PRMT7, RAB27A, FGF22, ZFP90, ATG9B, UBXN11, TANK, KDM2A, IFT25, ZDHHC3, CLK1,
VTA1, RAB4B, ENSG00000273184, GABRD, GATA6, SLC16A1, WDR6, BRD10, TRIB1, HMGN4, CIBAR1-DT, SUPT16H, ZC3HAV1, ENSG00000229582, CEP170, LHX6, PAXBP1, SDHB, NR1D2, HCG18, EXD1, TTC28-AS1, ABCC11, GIT2, UMAD1,
SENP3, MCUB, LCLAT1, CZIB, LY6E, CFAP74, ZFP64, FAM124A, ENSG00000260657, U2AF2, TATDN1, RNU6-413P, WDR81, SLC38A1, CARNMT1, BCRP8, ZNF525, NAA38, AFG3L2, GGA3, STARD5, POLR2I, ENTPD3-AS1, COQ10B, ZNF217,
EGLN1, PTOV1, ABCF2, ADGRB3, ENSG00000224467, PRKCQ, OGFOD2, MLXIPL, ENSG00000246560, ENSG00000274259, CRLF1, CPOX, ULK4, SNRPE, RSPH1, ENSG00000280186, EIF5, SMTN, LRRC28, IL12A, MTPAP, DSN1, MROH6, MAP2K5-DT, SLC60A1,
CBX2, RMND5A, STUB1, EPG5, STAU2, ENSG00000063587, CACNB3, ODR4, ISG20, LYAR, AP000894.4, BCKDK, AL162412.1, PYGB, EXOC4, ZBTB32, TRIM28, GOT2, ENSG00000247324, IL5, ENSG00000272525, SNAI1, ENSG00000248668, MDH1, TSPAN7,
NCAPG, TOE1, TPR, TTLL6, PPT2-EGFL8, AC116351.2, EVA1C, HLA-DOA, SLC25A43, CDR2, CIAO3, SOS1, GNA15-DT, SOCS3-DT, ZFPL1, ASH1L, NIP7, MRPL14, NAA80, PRDM2, ENSG00000273571, ENSG00000254973, PPP1CB, ZNF843, DANCR,
PRDM12, FAM50A, ZNF496, CUTA, MRPL41, ENSG00000262099, SPEN, PLPP5, BSG, MRPL53, ENSG00000255234, GTF2IRD1P1, DAGLA, ATG5, ACAP3, ST7-OT4, LINC00574, SLC2A1-DT, SDF4, ANXA2, LATS2, AC000035.1, SMIM10L2B, RIPOR1, FSD1,
AKIRIN2, ATP2C1, LOC124906712, ENSG00000271040, NME1-NME2, CBARP, SYP, MT-TE, PCBP1, LSM7, AC079305.1, ZNF438, ACTR10, GCC2-AS1, ATP5F1D, MROH1, ENSG00000260641, ELOA, RRS1-DT, AC027307.1, CCNT2, PSMG3-AS1, TAF15, AHCTF1, DXO,
DCAF6, ENSG00000250600, ZNF75D, DMTF1, GULP1, RASGEF1A, ALS2CL, XKR9, RCOR1, ZNF717, NOPCHAP1, TULP3, GAS6-DT, UBE2M, TCEANC, RGS10, KIAA1586, ENTREP3, SNORA50C, TPT1, NRARP, RPRD1B, PLA2G6, ENSG00000244627, ENSG00000267618,
CNBD2, ENSG00000233483, DHRS3, ARFIP1, ZNF8-ERVK3-1, CREB3L3, MRNIP, CCNQ, RYK, OSGIN1, GPLD1, CAP1, DICER1-AS1, OLA1, AP001412.1, C1orf174, ZNF8, LOC122526780, ATL3, ZFR, ENSG00000223745, FLVCR1, BRME1, COL23A1, ENSG00000259657,
ENKD1, NAP1L4, CUL4A, GPRC5C, AL161772.1, RNF213, ZNF726, NR4A2, KIF23-AS1, LINC02125, LINC00886, ENSG00000004866, LUC7L2, RBPMS-AS1, VKORC1, MLXIP, LRIG1, SACK1A, SEC14L1, MED13L, RFC2, PTPRA, BCAR1, ENSG00000281348, AC004471.1,
VWA1, CMIP, LOC124905119, H2BC8, MTG2, FSIP2, ENSG00000224311, NT5C, AL137856.1, C8G, DLG4, ENSG00000259788, ARL14EP, NTNG2, GDI2, MTHFS, SLC25A6, ENSG00000231188, DPYSL2, ITGB1, ENSG00000277269, DTYMK, NOP2, PRAME-AS, ZNF641,
FUOM, SH2D5, SEMA4B, LYPD5, KNOP1, ANKRD36B, NDUFC1, SYCE2, RPL26, CCDC171, LINC01818, AKAP9, UQCC6, RNF157-AS1, MIR4664, CHMP4A, CD99, ENSG00000260803, FANCD2, ABHD18, FASTKD5, GGACT, TOR1B, ABCA5, GRSF1,
TUBGCP5, PPP1R11, SULT6B1, ENSG00000224321, FIP1L1, PPP2R3B, THBS3-AS1, AC073842.2, ENSG00000218672, SNORD95, RPS5, NHP2, SOX18, AC069185.1, ZBTB1, GATAD2A, CALR, SPMIP4, EIF1B, VILL, SIPA1L3, SRCAP, ACACA, COG1, FAM133B,
ZNF3, TTC4, ENSG00000230955, AC005759.1, SYCE1L, H2BC26, NSUN5, VDAC3, SUGT1P4-STRA6LP, ARHGEF3, FAM76B, LINC00881, ZNRF2, SPIRE2, CPSF3, IGHMBP2, WDR74, EEF1A1P23, BLVRB, NAXEP1, LMBR1, C12orf76, CNIH2, IFNAR2, ENSG00000233058,
BATF3, TADA2A, RNU7-27P, MZT1, BCDIN3D, CTNNA1, ADARB1, MITD1, CDK10, OBSCN-AS1, FDPS, PUF60, NEK5, RAB1A, TBCB, HOMER1, LRRC63, PRMT1, ELOVL6, ACKR2, COMMD4, SLC9A1, AC012313.7, TAMM41, NQO1-AS1,
LRATD1, DSCR8, SPHK1, QRICH2, CASTOR3P, NUDCD3, RIC1, FYTTD1, GRIK4, ICE2, LDHA, AEN, VCP, POLB, PSMC4, RNF103-CHMP3, NFIC, AHI1, AC106739.1, GRWD1, CLPP, FRG1BP, TMCC1-DT, SLC38A4-AS1, SPRTN,
ENSG00000111671, TOMM5, CZIB-DT, MED25, LINC01703, FBXO9, SAYSD1, CPEB1-AS1, UBE2Z, ZNF143-AS1, CTCF, AC136475.7, HEXIM2, CC2D1A, RNU7-149P, EHD1, MIB1, BTG1, RUSC1-AS1, FNDC10, SAMD5, LOC124906892, ANKMY2, LRRC37B, PEMT,
ENSG00000261717, RPS10, WDR70, ALG5, ITGAE, ENSG00000228274, HBQ1, PLEKHG4, MYO7B, MTFR1L, AC087289.2, JMJD4, EXOSC10, TGFB2, DZIP1L, GABRE, AC011445.2, VPS37A, BUD13, CIAO1, AC069213.1, TMEM225B, ZNF174, CSPG5, APBA3,
LINC01962, LMO7-AS1, EXOSC7, WASF3, BCL2L13, DNAJB12, AZI2, ARPC1B, ZNF518A, EXO1, TEFM, WDR47, DPF1, AC114271.1, GNB2, HERPUD1, MAPT, LOC101927993, PTPN12, SPO11, RPL7, STIMATE, HIGD1A, AC007405.3, LINC02980,
ENSG00000257252, LFNG, NXNL2, ANKK1, FRMD6-AS1, CT62, PTGR3, SDCBP2-AS1, PXN, ENSG00000224043, RALGAPB, H2BC11, FNDC1, DNAJB11, WDR31, CDC26, TOR3A, SAMM50, LINC00240, PGM3, GNE, LUC7L3, OLFM2, ENSG00000267036, AHDC1,
PADI4, BOLA3, CDH22, UGGT2, BICDL1, SORCS2, TMEM243, DBNL, RNU4-2, KHK, USP20, TLCD4, DCAF17, SFXN4, SSBP3P5, AP4E1, PRDM1, TRGV7, SAMD11, TMEM35B, TTLL7, ENSG00000217801, TTLL10, TMCO6, IDE,
STAG1, GNG10, MIB2, EPN1, HSPG2, PSMA7, DGUOK, HNRNPM, ENSG00000261190, CYB5A, TMEM214, APEH, HNRNPDL, ENSG00000272721, MAGIX, SPNS2, PABPC4, MRNIP-DT, UGDH-AS1, ENSG00000266149, MBD4, ENSG00000278966, TMEM132A, HPCAL4, SRRT,
AP000547.3, ARHGEF1, PIH1D2, RITA1, SEC61B, SLCO5A1-AS1, TPM4, CLN6, MFSD1, PITX1, ALG2, TRIT1, LRIG2, TIGD4, RCOR3, AC005486.1, SRP9, CCDC112, ENSG00000272104, CAMKK1, CROCCP2, ERCC6L2-AS1, C16orf46, RPL36, STARD8,
TAF3, RRM2, EEPD1, ITM2A, KATNAL1, TMEM14B-DT, LPIN2, DGAT1, RPP40, WAC, ENSG00000170919, CEP57L1, FAU, SATB2-AS1, NDUFAF3, SRSF8, LRIF1, CPEB2-DT, ENSG00000261431, ANKRD37, ODAD4, TOM1L1, NUDT2, SLC1A4, AC016257.1,
PTHLH, INTS11, LDAF1, AC083880.1, CD151, PCYOX1L, C20orf144, ENSG00000233313, APOO, TRAPPC3, ZBTB49, TBC1D1, AF213884.3, MED16, GAB2, RBM33-DT, AC099508.1, ZNF689, MICALL1, CUL5, ENSG00000273004, SIRAL2, L3MBTL1, NCOA4, SRRM3,
TFDP1, BLTP2, SETD9, MANBA, CEP95, IGLV4-69, ERO1B, CCZ1P1, EIF2B1, AC118553.1, DYNC2I1, DMGDH, FRG1, RSBN1L, TMBIM4, LINC02506, RAB31, SLC19A1, MSMO1, ENSG00000240429, MGAT4B, ARL1, ENSG00000279136, PAFAH1B2, SYNE1,
FAT1, SCARB1, DNMT3B, SERTAD2, SRD5A3, GALNT6, GTF3C6, NUBP1, DGCR6L, KLHL36, GDPGP1, NAT14, CDH13-AS2, MAP3K8, ATP6V0D1-DT, GATA6-AS1, MT2A, FBRS, RTF2, GIPC1, ROCK1, PFKP, ENSG00000226419, ENSG00000224505, AC019131.1,
ENSG00000235010, TTI1, AC008115.1, ERCC3, AL354892.1, POLR3G, PNMT, JKAMP, ENSG00000261575, CSNK2B, PWWP3A, PPIA, MINDY2-DT, FAM149B1, QSOX1, PXK, PFDN2, MIR210, PAH, IL10RA, MCM3AP, GNG7, AC091212.1, SNORD55, SMG7,
VAMP2, MIR662, NECAB3, CPAMD8, ENSG00000255051, AC009812.1, HNRNPL, XPA, FBXL13, REXO2, MAP3K5, TRAPPC8, ENSG00000253720, LTBP2, AC147067.1, KCNAB2, CDK14, RHEBL1, TTC7A, RSRP1, ABHD16A, PDZD4, ENSG00000226987, LRRC71, RUSC2,
GPR20, ENSG00000271991, POLR3C, RPL37A-DT, PATL1, OSR2, CDC20-DT, HILPDA, CRYAB, PTCH2, ACTN1-DT, STAG3L5P, KCNN1, ENSG00000203761, MAPK9, AK6, ENSG00000141858, ZPLD2P, ADCY2, CYP2E1, ENSG00000255236, FER1L4, ZDHHC17, QDPR, PRELID3B,
RMP64, DPF3, IER3, DUT, ENSG00000255050, FRG1CP, ENSG00000268790, GSTK1, KTN1, ZNF436-AS1, UBAP2L, SYTL1, ZNF589, SMDT1, ACBD3, CLDND2, MACROH2A1, CSKMT, PCF11, ZNF510, ADPRH, MIR4665, ST6GALNAC6, Z94721.1, KLF6,
SKIC8, HOXA11-AS, IARS1, MRFAP1L2, ZNF667-AS1, PKD2L2, CNN2, RAD50, NAB1, NAGA, RAD54B, HSCB, CHD1L, AL157888.1, CMTM3, LINC02352, CREB3L2, ENSG00000282827, DENND1B, SLC33A1, HAPSTR1, WDSUB1, AC074212.1, AC136475.5, ENSG00000275294,
ATP2A1-AS1, AP000894.3, CAMLG, ZEB1, TMED1, PIERCE1, FANCA, BUB1B, MICAL1, CPQ, ZC3H18, SLC31A2, VSIR, ENSG00000263809, MXD4, EXOG, PHF20, ENSG00000268744, THEM4, CFLAR, HIRA, AL035404.2, EIF2B3, RHOQ, FGFR4,
ECI1, ENSG00000255872, RHOBTB2, EHD2, CHAMP1, DIP2A, AL023803.3, TRAPPC5, YTHDF2, GNAZ, WDR27, SMIM30, PTRHD1, B3GALT9, SAMD4A, MIR4695, MICOS13, PLD6, DMAP1, PPP4R1, ZNF28, ANAPC16, DNAJC5, AC105020.6, AL732314.6,
FAHD2A, RNF113A, TTC13, GLCE, EXOC6, ENSG00000188002, SMARCAL1, RFNG, MTFMT, DDX59-AS1, AMDHD2, MEF2C-AS1, PANO1, VOPP1, ENSG00000228015, AC015802.4, PARS2, NEK8, CASZ1, SAMD13, SNX17, TTC31, RIMKLB, COSMOC, OTULIN-DT,
GPR160, PSPH, ENSG00000229947, STT3A, TRMT61B, MIOS, FLII, PDXDC2P, TBCEL, CERT1, ZNF540, TRMT112, RTN4R, NHLRC1, TOMM22, SNF8, IGSF11, ENSG00000238058, JAK2, JUP, PRKCZ, GTPBP2, ENSG00000252211, TNS2, FAM78A,
RGS9BP, ACTN4, LINC01569, ELAPOR2, ABLIM2, TMEM168, OTOP2, RHBDL1, ZNF425, PRSS21, PLEKHF1, SLC71A1, SLC37A4, TOR1A, FAM199X, AP001432.1, RBAKDN, EBP, NUP188, TERF2, SREBF1, TCF7, AARSD1, AC108134.2, FAHD1,
AATF, ENSG00000230641, C6orf136, IQCN, RBAK-RBAKDN, INTS13, PIGX, SVOP, SP5, H2AC8, HDAC7, DOP1A, IMPA2, PRMT6, MRPL51, SUMO3, ZNF324, CPEB1, TUBB2A, LINC01864, USHBP1, RIOK1, LOC100996437, WDR19, ITGA9-AS1,
ZKSCAN7, AC012150.1, TPM3P9, LBHD1, TBKBP1, KRT18P56, BRAF, AL161669.3, AC114730.1, CLK3, PTPN11, CRYBB2P1, MAG, DEF8, ANXA5, GK, ALDOA, ALOX5, KPNA5, ENSG00000241456, FSTL3, LINC00620, LOC124904701, CXADR, RTL10,
HERC3, NEIL3, TRPC4AP, ALG3, ZNF140, MSANTD2, C2orf42, ZBTB10, HILPDA-AS1, ENSG00000148362, PRPF3, SLC48A1, TICAM2, TARS1, WNK2, ENSG00000279227, SERTAD3, C1QL2, SLC27A4, MIR320A, DDAH2, CHSY1, ALG1, GTF2I, PAQR9-AS1,
RNA5S17, HDAC2, ENSG00000279988, HSBP1, LANCL2, CIB1, CTSH, IFT74, UBC, FUT4, PPP1R3E, PTGFRN, RNFT1, NPHP3-ACAD11, SERP1, C1orf220, AC092944.1, TRPS1, OLFML2B, CMC1, INKA2, SLC25A29, SSU72, GALNT18, AL391262.1,
FTSJ1, FUBP1, SLC75A1, DPY19L4, CCDC6, EIF3M, AC025030.2, MRPL36, SEC22C, SPIN3, TFAP2A, ENSG00000237980, RTBDN, UBXN1, LITATS1, RNASEH1-DT, ENSG00000238123, MECR, PPAT, CAMSAP2, PCYOX1, THOC2, ENSG00000283529, CRY2, LOC105374796,
CSRNP1, ENSG00000253226, SPIDR, CYLD, REEP4, ULK3, HNRNPR, IGF1R, EVI5L, DCTN5, MRPL55, SNHG15, ENSG00000260608, NOSIP, CCDC57, GABBR1, TMEM38A, RNF141, LBR, PIWIL4, AC010198.1, FGF3, KBTBD8, PIEZO1, GPR85,
PGD, SMG5, TDRKH, MAP2K5, CD83, CYTH4, JADE1, DDX39B-AS1, DEF6, BLOC1S3, PARP1, ZZZ3, UFM1, RB1-DT, ENSG00000263020, ZNF248, TWSG1, KANSL3, ARHGAP25, WWP1, HEBP2, CRTC3, SLC25A35, IQGAP2, ENSG00000262583,
TTC23L, TBC1D14, KCNS3, ADAMTS3, PTGER4, NUDT22, AP2A2, FAM131B-AS2, MIR1915, MAPK6, MIR4727, CMC2, HSPA1L, ENSG00000274798, ATRAID, C9orf43, AC124283.3, ENSG00000166848, ENSG00000269388, RAVER2, DCAF16, PPP1R8, BMP2K-DT, MAP4, CTU2,
AGPAT2, IFT56, SGMS2, ENSG00000226747, FBXO34, SNU13, RICTOR, KLHL5, MRPL52, PFKP-DT, SPPL2B, RABGGTB, TWF2-DT, APTR, ENSG00000272383, SMKR1, GABBR2, ZXDC, SMIM29-AS1, PCK2, ING3, RPS10-NUDT3, ZBED5, AC093152.1, TGFB1,
CORO2A, PPP3CA, TTLL11, LOC100505942, DNAJA1, ZFAND2A-DT, DDX56, CBX3P2, CRACR2A, TBC1D31, ADCY10P1, DAP, ATP6V0E2-AS1, HNRNPU, MFSD12, G3BP1, FBN3, ENSG00000215878, HPCAL1, PRPF39-DT, ACSL3, CLIP4, VPS18, BACC1, PSMF1,
AC008764.6, TBL3, PRR5-ARHGAP8, AP000781.1, SHISA5, STARD4, ATF5, ASXL1, TAB2, TMUB1, STIM2-AS1, TBC1D19, SUPT6H, THAP3, ENSG00000273270, GALE, NPHP1, PTK2, LOC105372710, MTF1, WDR43, MRPS7, TRAK2, B3GALT4, CISD1,
HDAC11-AS1, LOC105370921, RPS11, ELFN1-AS1, ENSG00000198948, ENSG00000280440, LINC03011, SLC35A3, FAM120B, AC083843.2, EML3, PPP4R2, DENR, ENSG00000253603, PHC2, PDE4C, CAV1, NABP2, SNHG20, KIFBP, ZNF621, PRKAR1B, TMEM123, ADAMTSL5, ENSG00000283411,
MIR8077, WASF1, DYNC2I2, OGG1, EFL1, MED31, CANT1, MATN1-AS1, ACTN2, GATC, NFKB1, ENSG00000223768, ENSG00000267334, REV1, SPAST, ZEB2, RERE, GGPS1, NMU, MRPL40, TRABD, MINDY1, ENSG00000159712, CHST11, CYBC1,
YES1, SINHCAF, B9D1, GFRA2, RACGAP1, FLNA, PLEKHA3, PTGR2, ENSG00000257718, JPT2, JOSD1, SLC16A3, EDC4, AP3M2, GSPT1, C8orf33, TRIM41, SPATA2L, FOXM1, PPM1B, WNT9B, MIF4GD, IRF2BP2, ANLN, MIR4638,
NOB1, ZNF614, HEMK2, TMEM60, PTRH1, FBXL20, AHRR, PLCB4, PITX3, NADK2, CAPRIN1, ANXA2R-AS1, MRPS24, ENSG00000159216, A1BG, CCDC107, ABO, LMF1, KLHL8, RAB1B, LAP3, ENSG00000216331, UIMC1, LOC124900375, TPI1P2,
CYP2R1, DYNC1LI1, CDON, ACAA2, RNMT, TOP6BL, RNU2-70P, THAP1, KATNAL2, SNORD54, ZSWIM7, ENSG00000253390, MAP1S, RASGRP2, LINC01686, NRIP1, GLUD1P2, ENSG00000228043, SECISBP2L, MRS2, NAGPA, ANKRD39, TBX18, ZNF653, PARAIL,
HDGF, ENSG00000279599, GALK1, SLC35E2B, TNIK, PUM1, TNK2, FIBCD1, PAQR9, DAZAP1, SPAG1, FAM13A, FBXO34-AS1, NUTF2, IL6ST, SCARF2, SNORD42B, TSN, USP36, FNDC3A, CTU1, LCOR, SLC2A11, C2orf92, TBX10,
CENPL, NIPSNAP2, MRPL57, PLD3, LINC02777, RALB, ABCF1, SGSM3, PSAP, MIR132, TTC9C, AC008735.1, KLF5, NAV2, TPPP, SEPTIN11, ZCCHC7, POLD3, ARV1, RSPH14, TMEM87B, HP1BP3, EEF1AKMT2, MYO7A, TTC39A,
CEBPG, MIR548AW, SPAG4, TRAPPC11, STAC2, ZNF436, RNF213-AS1, ITSN2, CERS4, MGC16275, MMS19, PSORS1C1, AC004771.3, B3GALT5-AS1, R3HDM2, PHLDA1, ATP6V1B2, ENSG00000260352, GNAQ, ZYX, COMMD3-BMI1, PAWRP1, PDCD6IP, SLBP, SNORA73B,
ASAP3, TGFBR3, AVPI1, ENSG00000271741, NEK7, MAP4K1-AS1, PNPLA7, FAM78B, ATF6-DT, CCND2, DENND4A, KBTBD11, ERCC6L2, VMA22, PPCDC, ENSG00000260148, RHBDD1, MYC, SZRD1, ZSWIM5, CTDSP2, LINC01558, SNRNP200, SEC24A, ENSG00000266950,
DNPH1, PPP1R3G, ENSG00000226954, SMIM13, MRM3, ZNF892, NR2C2AP, ENSG00000272752, LINC01409, VPS8, CHRNA5, EGR1, TSGA10, MIR4449, ENSG00000267858, ENSG00000232298, PPP1R14B, ZNF747-DT, ANKRD33B, ELOVL2-AS1, HMGCR, PRPF4, ZNF582-DT, HMGCS1, SNORD12C,
ZNF845, AP000692.2, ENSG00000213131, ENSG00000259080, ENSG00000279753, NCAPD2, ENSG00000226239, FKBP10, EHD3, AC021016.3, MRPL4, TAF6L, TMEM106B, MAP4K4, CD58, SLC25A23, RUSC1, PEDS1-UBE2V1, ZNF232-AS1, RLIG1, SNORD59A, AC067750.1, LOC102723971, SYDE2, ALKBH5,
SCARNA17, AC133919.2, ING2-DT, ANXA4, TRIM45, HIPK1, ENSG00000259066, NME4, SLC61A1, ORC3, SAXO1, HEY2-AS1, SRCIN1, MED15, ZNF555, TBK1, BAZ1A-AS1, LRFN4, WNK1, NAMPT-AS1, DNMT1, MAPK12, MTIF2, BRD9, BSCL2,
RMC1, MIR17HG, ENSG00000267552, RANBP1, OPA1, TFIP11, BTRC, LIMS1, PRDX4, SLC25A37, MKLN1-AS, RNF216, B3GALNT2, TTC12-DT, FAM184A, C17orf113, HEY2, ENSG00000266969, TRIM7, ICAM1, SLC35A4, CBX4, CS, CXCL3, AP3D1,
NSL1, MRPS9, BLMH, SLC35F2, RESP18, AP000640.1, TCOF1, METTL6, CMBL, ADAMTSL4, NDUFAB1, PRKAR2A-AS1, ENSG00000273155, LOC105375303, HOXD10, GPX4, PCNA, HGS, GGH, LINC01750, IMMP2L, PSEN2, ENSG00000273724, GIPR, ABTB1,
LOC124904917, STAG2, SAMD10, APLF, TRUB2, MPC1, PUSL1, DRC4, LOC100996660, CEP290, THRB, ZFAND3, NLE1, HSPE1P24, MPND, RIF1, ZNF746, BX284668.6, SDHA, CYREN, KBTBD2, HPS1, AC015849.2, STAT1, IL6ST-DT,
LINC03100, ASIC2, CLOCK, JOSD2, TDRD3, ANKRD33, ACTG1, TPTEP1, NSMCE1, MTG1, ENSG00000233825, PISD, MFF, ETNK1-DT, SUCLG1, COMTD1, NMT1, PDCL3, MCL1, PIN1-DT, SH3BGR, RBM15, MALAT1, TAS1R1, AKAP17A,
CCDC183, SCNN1G, UCKL1, MIR378A, RNVU1-2A, AC022364.1, ATF7, TRIM37, C21orf91, AP001619.1, FBXO30, NDUFA11, DYNLT2, TMEM9B, DPH6-DT, RUBCN, EPHB6, LTBP4, GALNT2, SPATA18, PLK5, ENSG00000254610, AC138512.1, XRN1, WNK4,
ABRAXAS2, MCM9, ALG11, DAPK1, DYNLL1, AL358473.1, GOLGA7, DOT1L, ZNF428, RAPGEFL1, PI16, C15orf40, TRMT5, BAG2, RAX2, RALGPS1, ATP5PO, ZBTB44, NSUN2, LINC02593, BRCA2, KCTD20, UBE2D3, SGK3, UBAP2,
EPRS1, SPATA2, SIVA1, LRRC14, TRDMT1, TNKS2-DT, GID4, CRIPT, ENSG00000280607, OR8I1P, AC139149.1, COPG2, CEP170B, TUBA1B, ZNF76, LINC03009, ELP6, ENSG00000249738, ENSG00000218027, PDE2A, HACD3, OCEL1, NCOR1, USP12, PHF8,
CFAP97, Vault-3, SCLY, LPCAT1, ADGRA2, FAM241B, HOXD8, GTPBP4, RNH1, ENSG00000279063, ENSG00000255145, HTATSF1, STMN1, ADAM3A, ENSG00000225446, GXYLT1, IBA57-DT, BCL2L1, UBXN4, ARPC5, GIMAP6, MIR425, SNX9, GLI4, GLMN,
ENSG00000270607, PIGH, PATL2, FBXW8, SLC16A6, PCTP, ENTPD5, SH2D6, ENSG00000227195, ZDHHC6, NAT10, B2M, SECISBP2, PKP4, COA6-AS1, ENSG00000273345, GATD3, OTUD7B, ANAPC10, ENSG00000255513, ENSG00000261884, SEC61A2, FAM218A, AC068473.5, C2orf76,
LOC105372430, PTPRB, TNIP1, SNHG33, ZNF501, AMD1, SUN2, SNRPA1-DT, AC103702.1, FOXN4, ENSG00000259319, ANKMY1, STAM2, MADD, ATF1, EHBP1, TIMM29, NEK6, FAM76A, ID2, ANKRD27, LPCAT4, HSPE1, SQSTM1, NSD1,
DLL3, MIR6821, APPL2, RNF115, FAM111A-DT, CTNNB1, GAMT, ENSG00000225727, FBXO21, GOLIM4, ENSG00000250762, BICRA, ODAD1, RNF130, SEPTIN9, EFHD1, RBX1, HDIP1, UBN2, PDP1, IFT54, NTAN1, GGNBP2, CLINT1, YARS1,
UFD1-AS1, CMTM4, AC010336.1, BRAP, PPP1R18, URAHP, LOC124902108, CENPQ, SLC25A40, CASP6, PRCP, NQO2-AS1, ZSWIM9, P2RX4, FAN1, NR1H2, ABHD5, ZC4H2, MIPOL1, SEH1L, STK25, ENSG00000215154, SLC25A10, PLIN2, STAT3,
PGM2L1, KCNJ11, ZNF391, ANKRD24, CCDC88A, HSD17B6, TAOK3, NME2, MPZL1, PAFAH1B3, WDPCP, STUB1-DT, NFIB, UBA2, RPL26L1, FAM219A, ENSG00000197182, LINC02356, VARS2, COX19, TSTD2, PRKCQ-AS1, C7orf57, AC027644.3, AC119427.1,
PDE2A-AS1, ENSG00000235058, U2SURP, AL135905.1, TBC1D16, NBPF1, DDX41, MORC3, RABGGTA, LINC02739, ABHD17B, UBE2A, DCUN1D3, AP001107.5, PDK3, WRAP73, UQCC2, ENSG00000255835, IRAK3, HLX-AS1, RAB29, CDH24, ZNF121, TFRC, MACO1,
CPSF1, ENSG00000238166, CERS2, APC2, COMMD3, ADAM17, UBTD1, C11orf71, PIM3, MARCHF6, UBE2Q2P6, AC133550.3, GAA, ENSG00000273961, UBE2I, HACD1, TMEM248, SNHG4, PARP12, RNU1-61P, MAZ, DSCR4, GBA1LP, ELANE, ITGA2,
SMARCE1, IGLV1-40, SIL1, HACL2, TFAP4, C7orf25, TEX10, SEC13, ETFB, TNFRSF19, UBE3B, SELENOH, H2BC6, SLC25A33, RADIL, TIMM50, TDG, NOS3, RPL18A, LOXL1-AS1, H2AC12, SMURF1, ENSG00000279584, TICAM1, CRTC1,
MDC1, AC067930.1, PRXL2C, ZFP36L1, AC100793.2, RBM14, PTPN23-DT, LAMA5, LCA5L, PDLIM7, UBE2R2, CFAP96, FAM174C, SMAD2, NDUFAF4, NUDT19, AP001046.1, ENSG00000223475, SUPT5H, CXXC5-AS1, PVT1, AC090912.1, ZBED8L, LRP3, RPRD1A,
PIGO, RIMS3, GTF2B, NUP58, AMPD3, LOH12CR2, POLI, CYP51A1, CTSC, PPFIA1, FLNC-AS1, PPARD, MIR210HG, STAG1-DT, EP400, HTR5A, JUNB, CCNE1, SEMA5B, TAFA2, LRRC58, TLE5, AL596094.1, CAMKV, ENSG00000255439,
CCDC106, DBF4, GPNMB, MARCHF8, RTN4, FRS3, MIR933, ENO1, LINC01679, CEACAM7, LOC107984643, PARP16, RXFP1, LSR, TFG, DNAH2, TSEN54, MIR194-2HG, CENPN, MAP2, NPRL3, ENSG00000272679, MARCHF10, GLIPR2, RNA5SP283,
CPEB2, C8orf76, RBM43, GPHN, PCSK4, SNHG1, STK38, ENSG00000268858, TMEM258, SMYD2, ENSG00000271888, FBXL15, AC090844.2, CNP, TTF2, C19orf53, SFSWAP, TTC23, NRF1, RETREG2, PPDPF, HIST1H3B, TBX6, TPM1, PEF1,
ENSG00000228393, RPA1, ZNF282, OCIAD1, LOC101927793, KIAA1328, PDE8A, ENSG00000260403, AC145285.3, KCNK4-CATSPERZ, PIK3IP1, SBNO2, NRAV, PYM1, LASP1, AGO1, ANKRA2, AXDND1, DOCK11, NOAZFP, TPGS1, NARS1, ADAD2, GNG12, TONSL
